Organism: Homo sapiens
Source: Harmonizome dataset CCLE Cell Line Gene CNV Profiles
Set type: cell line
Association: gene-cell line associations by copy number variation of gene across cell lines
Measurement: copy number variation by microarray

High copy number (4):
LARP4B, ABCC4, DOCK4, SFTPA1

Low copy number (12):
FGD5 CYP4F30P CFC1 TRIOBP SCFD2 CYP4F12 SDK1 PTPN5 TRG-AS1 KIT PKD1L2 LMTK1

Gene list: HS934T
disease: malignant melanoma (Cell Line Ontology, CLO_0004238)
